Organism: Homo sapiens
Source: Rat Genome Database disease ontology annotations
Evidence codes: IAGP association of genotype and phenotype

Genes annotated directly (1):
- CD274 (CD274 molecule): IAGP from ClinVar; IAGP from OMIM

Disease: infantile onset multisystem autoimmune disease 5
An infantile onset multisystem autoimmune disease characterized predominantly by neonatal-onset type 1 diabetes mellitus due to complete insulin deficiency that has material basis in homozygous mutation in the PDL1 gene on chromosome 9p24.
Identifier: DOID:0061164
Parent terms: is a autosomal recessive disease; is a infantile onset multisystem autoimmune disease
